Organism: Mus musculus
Source: Enrichr library TargetScan microRNA 2017
Set type: predicted targets of a microRNA
Resource: http://www.targetscan.org/

Genes (327):
Gpr83, Ssc5d, Sema4f, F8, C1ORF116, Nmt1, PNLIPRP3, Mpzl2, Mical3, Usp13, Vps53, Fbxo10, Synm, Ddah1, Csrnp1, Rictor, Lin7c, Lamc1, Golga3, Mrpl44, Stn1, Eml4, Aak1, Esm1, Qsox2,
Dcp1a, Jund, Git2, Mcl1, Vim, Cd4, Antxr2, Rabif, Klrg1, Klf10, Nanp, Plch1, Ercc8, Adam22, Vstm4, Mrpl34, Endod1, Uqcc3, Hspg2, Atg4c, Lhx1, Ints14, Spop, Erh, Ppil1,
Cat, Ap3b1, Bdp1, Myo1e, Grik5, Mobp, Dennd1b, Kcnma1, Rcc2, Nalf1, Tmem242, Mpp2, Aoc3, Grik3, Etnk1, Chst11, Pde7a, Dscam, Arsb, Slc35c1, Klhl28, C6ORF141, Nt5dc1, Arrb1, Crebl2,
Fam43b, Anp32e, Rapgef6, Cx3cl1, Ubl3, Chst15, Bcl2l2, Rab3b, Camta1, D130043K22Rik, C1ORF56, Mgst3, Wdr45b, C1ORF21, Tle5, Zmynd10, Dusp9, Hoxd10, Pi4k2b, Vgll4, Itk, C8ORF86, Bnc1, Vapa, Map4k4,
Ca2, Glg1, Gpam, Snx9, Spata13, Cav3, Mvb12b, Laptm5, Cops3, Nr2e1, Shank3, Saxo6, Med23, Tlk2, Olfm1, Ash1l, Naaa, Slc24a1, Msc, Kndc1, Pptc7, Rab21, Cdc25a, Ggt1, Hspa4,
Lpp, Prss54, Ptpro, Mapk14, Gria4, Olig1, Sh3d19, Dpy19l1, Csmd2, Gli2, Mapre2, Nlrc5, MTRNR2L1, Tssk6, Zfhx4, Abcc4, Dnm3, Ppil4, Snx13, POLR2J3, Asphd2, Ccn1, Nfia, Purg, Tex22,
DCAF16, Ppp2r5c, Etv5, Rc3h1, Frmpd4, Tppp, C11ORF87, Marchf3, Pla2g7, Snrpf, Tmem218, Ankrd40, Dydc2, Hprt1, Plpp6, Mgrn1, Slc25a10, Itga1, Syt7, Samd5, Rasgef1b, Gnrhr, Sidt1, Slc24a4, Stbd1,
Asap2, Sorbs1, Btbd2, Zmym4, Trim39, Lmbr1, Rimkla, Egr3, ZNF790, Lgi2, Pgk1, Atp6v1c1, Tenm4, Taf4b, Nell2, Tfdp2, Foxk2, Pde10a, Xrra1, Pcgf3, Prkcb, Slc25a32, Trim45, Zcchc24, Gxylt1,
Cramp1, Als2, Smim12, Nanos1, C1ORF131, KIAA1217, Foxa3, Flt1, Szt2, Itprip, Ndst1, Per3, Tbc1d22a, Nol6, Zfp217, Katnip, Nacc1, Gpt2, Tmem164, Slitrk4, Brd3, Shisa9, Rtl5, Rundc3b, Nfat5,
Mmp10, Kif26a, Fhip1a, Senp1, Mtpap, Trpa1, Lsamp, Cadm1, Hoxc9, Gimap1, Kazald1, Xpo5, Gpr137c, Frrs1l, Atg9b, 2510039O18Rik, St8sia2, Slc2a4, Stum, Tbc1d15, Fbxo33, Rptor, C11ORF95, Naa11, Snrnp48,
Tenm2, Cldn5, Fras1, Cnn3, Pde11a, Dpysl3, Itga3, Ccp110, Tulp4, Usp9x, Hecw2, Faxc, Bdh1, Lsm5, Zfp827, Zfp12, Hdx, Engase, Mex3a, Rgs1, Frat1, Epn2, C1ORF186, Zfand3, Serac1,
Stimate, Fnip2, Rab3a, Plcb3, Palld, Myoz3, Snx25, Yaf2, Dio3, Pcyox1l, Ntng1, Gpi1, Plekhh2, Apba2, Fermt1, Fbxo32, Tox, Stk35, Plcg2, Arx, Dab2ip, Fech, Trim54, Mbd2, Trak2,
Tent4b, Aldh1a1, Trmt61a, Dnmbp, Gpr26, Akap5, Fignl2, Dido1, Gnai2, Clstn3, Xirp1, Isoc1, Hif1an, Fam219a, Tmem151b, Ccnt2, Tmem98, Limch1, Prr18, Phox2b, Tgm2, Cab39, Susd2, Galnt10, C18ORF25,
Chd5, Gnl1

Gene list: mmu-miR-3081
